mitotic intra-S DNA damage checkpoint signaling
Drosophila melanogaster, Gene Ontology annotations

A mitotic cell cycle checkpoint that slows DNA synthesis in response to DNA damage by the prevention of new origin firing and the stabilization of slow replication fork progression.

Identifier: GO:0031573
Synonyms: intra-S DNA damage checkpoint; mitotic intra-S DNA damage checkpoint; signal transduction involved in intra-S DNA damage checkpoint
Parent terms: is a mitotic DNA damage checkpoint signaling
Aspect: biological process
Evidence codes: IBA biological aspect of ancestor; IMP mutant phenotype; ISS sequence or structural similarity

Genes annotated directly (3):
- Fancd2 (Fancd2): involved in, IMP PMID:16860002; IBA
- Tctp (Translationally controlled tumor protein): involved in, IMP PMID:24352200
- CG10336 (uncharacterized protein): involved in, ISS

Genes annotated directly: involved in, IBA (4):
Rad17 mus81 mre11 Hus1-like
